Organism: Saccharomyces cerevisiae S288C
Source: Saccharomyces Genome Database phenotype annotations (part 1 of 4)

Genes whose perturbation gives this phenotype (698):
- AAC3: null, classical genetics PMID:26456335; null, large-scale survey, increase in average replicative lifespan (RLS); assayed by single-cell measurement of RLS using a hi PMID:38012152
- AAG1: null, classical genetics PMID:16293764; null, large-scale survey PMID:16293764; null, competitive growth PMID:21191185; 3 more
- AAN1: null, classical genetics, null mutant displays an extended lifespan relative to wt with an increase in the mean RLS from 19 to PMID:35577788
- AAT1: overexpression, classical genetics, glucose carbon source (2%), 25% increase in replicative lifespan PMID:18381895
- ABM1: null, systematic mutation set, long-lived mutants, one standard deviation above the mean, were identified using an HTP sequencing-b PMID:33790287
- ABP1: null, large-scale survey PMID:19030232; null, systematic mutation set, long-lived mutants, one standard deviation above the mean, were identified using an HTP sequencing-b PMID:33790287
- ACB1: null, classical genetics, caloric restriction by glucose reduction (0.05%), dietary restriction-induced lifespan extension is increased relative to wt PMID:23837470
- ADH1: overexpression, classical genetics PMID:17975074; null, large-scale survey PMID:18340043
- ADH3: null, classical genetics, caloric restriction by glucose reduction (0.05%), dietary restriction-induced lifespan extension is increased relative to wt PMID:23837470
- AEP1: null, classical genetics PMID:21549315
- AFG3: null, large-scale survey PMID:18340043; null, competitive growth PMID:21191185; null, classical genetics PMID:21902802; 2 more
- AFT1: null, systematic mutation set, long-lived mutants, one standard deviation above the mean, were identified using an HTP sequencing-b PMID:33790287
- AGA2: null, systematic mutation set, long-lived mutants, one standard deviation above the mean, were identified using an HTP sequencing-b PMID:33790287
- AIM11: null, systematic mutation set, long-lived mutants, one standard deviation above the mean, were identified using an HTP sequencing-b PMID:33790287
- AIM29 (Aim29p): null, classical genetics, caloric restriction by glucose reduction (0.05%), dietary restriction-induced lifespan extension is increased relative to wt PMID:23837470
- AIM45: null, large-scale survey, one of the top 30 long-lived strains lacking a single nuclear-encoded mitochondrial gene; mean RLS o PMID:37086368
- ALG12: null, large-scale survey PMID:18340043; null, competitive growth PMID:21191185; null, classical genetics PMID:21902802; 3 more
- ALG3: null, classical genetics PMID:24391512; null, systematic mutation set, long-lived mutants, one standard deviation above the mean, were identified using an HTP sequencing-b PMID:33790287; null, large-scale survey, increase in average replicative lifespan (RLS); assayed by single-cell measurement of RLS using a hi PMID:38012152
- ALG6: null, classical genetics PMID:26456335; null, large-scale survey, increase in average replicative lifespan (RLS); assayed by single-cell measurement of RLS using a hi PMID:38012152
- ALG8: null, systematic mutation set, long-lived mutants, one standard deviation above the mean, were identified using an HTP sequencing-b PMID:33790287
- ALO1: null, classical genetics, caloric restriction by glucose reduction (0.05%), dietary restriction-induced lifespan extension is increased relative to wt PMID:23837470
- ALY1 (Aly1p): null, systematic mutation set, long-lived mutants, one standard deviation above the mean, were identified using an HTP sequencing-b PMID:33790287
- APE4: null, systematic mutation set, long-lived mutants, one standard deviation above the mean, were identified using an HTP sequencing-b PMID:33790287
- APL6: null, classical genetics, long-lived mutant assayed using a microfluidic chip-based lifespan measurement with automatic imagin PMID:33790287
- APM2: null, systematic mutation set, long-lived mutants, one standard deviation above the mean, were identified using an HTP sequencing-b PMID:33790287
- ARN1: null, systematic mutation set, long-lived mutants, one standard deviation above the mean, were identified using an HTP sequencing-b PMID:33790287
- ARO10: null, large-scale survey, one of the top 30 long-lived strains lacking a single nuclear-encoded mitochondrial gene; mean RLS o PMID:37086368
- ASG1: null, systematic mutation set, long-lived mutants, one standard deviation above the mean, were identified using an HTP sequencing-b PMID:33790287
- ATG1: null, classical genetics PMID:26456335; null, systematic mutation set, long-lived mutants, one standard deviation above the mean, were identified using an HTP sequencing-b PMID:33790287
- ATG32: null, classical genetics, caloric restriction by glucose reduction (0.05%), dietary restriction-induced lifespan extension is increased relative to wt PMID:23837470
- ATG8: null, classical genetics PMID:26456335
- ATO2 (putative ammonium permease ATO2): null, classical genetics PMID:26456335; null, large-scale survey, increase in average replicative lifespan (RLS); assayed by single-cell measurement of RLS using a hi PMID:38012152
- ATP1: null, classical genetics, caloric restriction by glucose reduction (0.05%), dietary restriction-induced lifespan extension is increased relative to wt PMID:23837470
- ATP17: null, classical genetics PMID:26456335; null, large-scale survey, increase in average replicative lifespan (RLS); assayed by single-cell measurement of RLS using a hi PMID:38012152
- AVT1: overexpression, homozygous diploid, increase in both median and maximal replicative lifespan PMID:23172144
- BAS1: null, large-scale survey PMID:16293764
- BCK2: null, systematic mutation set, long-lived mutants, one standard deviation above the mean, were identified using an HTP sequencing-b PMID:33790287
- BLM10 (proteasome activator BLM10): overexpression, classical genetics, increase in rate and number of bud scars PMID:33391545
- BMH2: null, classical genetics PMID:26456335; null, large-scale survey, increase in average replicative lifespan (RLS); assayed by single-cell measurement of RLS using a hi PMID:38012152
- BNA2: overexpression, homozygous diploid, >15% increase in replicative lifespan, determined by both microdissection and the Mother Enrichment  PMID:32493904
- BNA4: null, large-scale survey, one of the top 30 long-lived strains lacking a single nuclear-encoded mitochondrial gene; mean RLS o PMID:37086368
- BOI1: null, systematic mutation set, long-lived mutants, one standard deviation above the mean, were identified using an HTP sequencing-b PMID:33790287
- BOI2: null, large-scale survey PMID:19030232; null, classical genetics PMID:26456335
- BOL2: null, systematic mutation set, long-lived mutants, one standard deviation above the mean, were identified using an HTP sequencing-b PMID:33790287
- BRE5: null, classical genetics PMID:16293764; null, large-scale survey PMID:16293764
- BST1: null, classical genetics PMID:24391512; null, classical genetics PMID:26456335; null, large-scale survey, increase in average replicative lifespan (RLS); assayed by single-cell measurement of RLS using a hi PMID:38012152
- BUD7: null, systematic mutation set, long-lived mutants, one standard deviation above the mean, were identified using an HTP sequencing-b PMID:33790287
- BUD8: null, classical genetics PMID:26456335; null, large-scale survey, increase in average replicative lifespan (RLS); assayed by single-cell measurement of RLS using a hi PMID:38012152
- BUG1: null, systematic mutation set, long-lived mutants, one standard deviation above the mean, were identified using an HTP sequencing-b PMID:33790287
- BUL1: null, classical genetics PMID:26456335; null, large-scale survey, increase in average replicative lifespan (RLS); assayed by single-cell measurement of RLS using a hi PMID:38012152
- BXI1: null, classical genetics PMID:21673659
- CAF20: null, classical genetics PMID:26456335; null, large-scale survey, increase in average replicative lifespan (RLS); assayed by single-cell measurement of RLS using a hi PMID:38012152
- CAF40: null, classical genetics PMID:26456335
- CAN1: null, classical genetics PMID:26456335
- CBP6: null, classical genetics PMID:21549315
- CBS1: null, classical genetics PMID:21549315; null, classical genetics PMID:26456335
- CCS1: null, systematic mutation set, long-lived mutants, one standard deviation above the mean, were identified using an HTP sequencing-b PMID:33790287
- CCW12: null, systematic mutation set, long-lived mutants, one standard deviation above the mean, were identified using an HTP sequencing-b PMID:33790287
- CDC25: conditional, classical genetics, permissive temperature (30°C), caloric restriction (0.5% glucose) fails to further increase lifespan PMID:11000115
- CDC45: null, heterozygous diploid, significantly prolonged replicative lifespan relative to wt PMID:37907194
- CEM1: null, systematic mutation set, long-lived mutants, one standard deviation above the mean, were identified using an HTP sequencing-b PMID:33790287
- CEX1: null, systematic mutation set, long-lived mutants, one standard deviation above the mean, were identified using an HTP sequencing-b PMID:33790287
- CGI121: null, classical genetics PMID:25822194; null, large-scale survey, increase in average replicative lifespan (RLS); assayed by single-cell measurement of RLS using a hi PMID:38012152
- CHD1: null, classical genetics PMID:26456335
- CKA2: null, classical genetics PMID:26456335; null, large-scale survey, increase in average replicative lifespan (RLS); assayed by single-cell measurement of RLS using a hi PMID:38012152
- CLB2: null, large-scale survey PMID:19030232; null, large-scale survey, increase in average replicative lifespan (RLS); assayed by single-cell measurement of RLS using a hi PMID:38012152
- CLB3: null, systematic mutation set, long-lived mutants, one standard deviation above the mean, were identified using an HTP sequencing-b PMID:33790287
- CLB6 (B-type cyclin CLB6): null, systematic mutation set, long-lived mutants, one standard deviation above the mean, were identified using an HTP sequencing-b PMID:33790287
- CLD1: null, systematic mutation set, long-lived mutants, one standard deviation above the mean, were identified using an HTP sequencing-b PMID:33790287
- CNE1: null, systematic mutation set, long-lived mutants, one standard deviation above the mean, were identified using an HTP sequencing-b PMID:33790287
- COQ10: null, large-scale survey, one of the top 30 long-lived strains lacking a single nuclear-encoded mitochondrial gene; mean RLS o PMID:37086368
- COQ11: null, large-scale survey, one of the top 30 long-lived strains lacking a single nuclear-encoded mitochondrial gene; mean RLS o PMID:37086368
- COQ3: null, classical genetics, caloric restriction by glucose reduction (0.05%), dietary restriction-induced lifespan extension is increased relative to wt PMID:23837470
- COQ4: null, classical genetics, caloric restriction by glucose reduction (0.05%), dietary restriction-induced lifespan extension is increased relative to wt PMID:23837470
- COS12: null, classical genetics PMID:26456335
- CPR2: null, systematic mutation set, long-lived mutants, one standard deviation above the mean, were identified using an HTP sequencing-b PMID:33790287
- CRC1: null, large-scale survey PMID:16293764; null, large-scale survey, increase in average replicative lifespan (RLS); assayed by single-cell measurement of RLS using a hi PMID:38012152
- CRH1: null, systematic mutation set, long-lived mutants, one standard deviation above the mean, were identified using an HTP sequencing-b PMID:33790287
- CRS5: null, systematic mutation set, long-lived mutants, one standard deviation above the mean, were identified using an HTP sequencing-b PMID:33790287
- CSI1: null, systematic mutation set, long-lived mutants, one standard deviation above the mean, were identified using an HTP sequencing-b PMID:33790287
- CSR2: null, classical genetics, replicative lifespan is 34 generations relative to 28 for wild type PMID:16336970
- CST26 (putative acyltransferase): null, classical genetics PMID:26456335
- CTH1: null, classical genetics PMID:26456335; null, systematic mutation set, long-lived mutants, one standard deviation above the mean, were identified using an HTP sequencing-b PMID:33790287
- CUE5: null, systematic mutation set, long-lived mutants, one standard deviation above the mean, were identified using an HTP sequencing-b PMID:33790287
- CUP9: null, classical genetics PMID:26456335; null, large-scale survey, increase in average replicative lifespan (RLS); assayed by single-cell measurement of RLS using a hi PMID:38012152
- CUR1: null, classical genetics PMID:26456335; null, large-scale survey, increase in average replicative lifespan (RLS); assayed by single-cell measurement of RLS using a hi PMID:38012152
- CUZ1: null, systematic mutation set, long-lived mutants, one standard deviation above the mean, were identified using an HTP sequencing-b PMID:33790287
- CYC1: null, classical genetics PMID:26456335
- CYR1: conditional, classical genetics, permissive temperature (25°C) PMID:11000115
- CYT2: null, classical genetics, caloric restriction by glucose reduction (0.05%), dietary restriction-induced lifespan extension is increased relative to wt PMID:23837470
- DAK1: null, systematic mutation set, long-lived mutants, one standard deviation above the mean, were identified using an HTP sequencing-b PMID:33790287
- DAS2: null, classical genetics PMID:26456335
- DBF20: null, classical genetics PMID:26456335
- DBP3: null, large-scale survey PMID:18340043; null, competitive growth PMID:21191185; null, classical genetics PMID:21902802; 1 more
- DCK1: null, large-scale survey PMID:16293764
- DER1: null, classical genetics PMID:24391512; null, large-scale survey, increase in average replicative lifespan (RLS); assayed by single-cell measurement of RLS using a hi PMID:38012152
- DFG5: null, systematic mutation set, long-lived mutants, one standard deviation above the mean, were identified using an HTP sequencing-b PMID:33790287
- DGA1: null, systematic mutation set, long-lived mutants, one standard deviation above the mean, were identified using an HTP sequencing-b PMID:33790287
- DGK1: null, classical genetics PMID:26456335; null, large-scale survey, increase in average replicative lifespan (RLS); assayed by single-cell measurement of RLS using a hi PMID:38012152
- DID2: null, classical genetics PMID:26456335
- DIT1: null, classical genetics, long-lived mutant assayed using a microfluidic chip-based lifespan measurement with automatic imagin PMID:33790287
- DIT2: null, systematic mutation set, long-lived mutants, one standard deviation above the mean, were identified using an HTP sequencing-b PMID:33790287
- DLT1: null, classical genetics PMID:26456335
- DMO2: null, systematic mutation set, long-lived mutants, one standard deviation above the mean, were identified using an HTP sequencing-b PMID:33790287; null, large-scale survey, one of the top 30 long-lived strains lacking a single nuclear-encoded mitochondrial gene; mean RLS o PMID:37086368
- DOM34: null, classical genetics PMID:26456335; null, large-scale survey, increase in average replicative lifespan (RLS); assayed by single-cell measurement of RLS using a hi PMID:38012152
- DPC29 (post-initiation translation factor DPC29): null, systematic mutation set, long-lived mutants, one standard deviation above the mean, were identified using an HTP sequencing-b PMID:33790287
- DPP1: null, systematic mutation set, long-lived mutants, one standard deviation above the mean, were identified using an HTP sequencing-b PMID:33790287
- DSE3 (Dse3p): null, systematic mutation set, long-lived mutants, one standard deviation above the mean, were identified using an HTP sequencing-b PMID:33790287
- DSF2: null, classical genetics PMID:26456335
- DSK2: null, classical genetics PMID:26456335; null, large-scale survey, increase in average replicative lifespan (RLS); assayed by single-cell measurement of RLS using a hi PMID:38012152
- DSS1: null, classical genetics PMID:21549315; null, homozygous diploid, 20% extended lifespan PMID:31082499
- DUG1: null, systematic mutation set, long-lived mutants, one standard deviation above the mean, were identified using an HTP sequencing-b PMID:33790287
- DUR3: null, systematic mutation set, long-lived mutants, one standard deviation above the mean, were identified using an HTP sequencing-b PMID:33790287
- EAF6 (Eaf6p): null, systematic mutation set, long-lived mutants, one standard deviation above the mean, were identified using an HTP sequencing-b PMID:33790287
- EFT2: null, systematic mutation set, long-lived mutants, one standard deviation above the mean, were identified using an HTP sequencing-b PMID:33790287
- EGD2: null, heterozygous diploid PMID:27346163
- ELP4: null, large-scale survey PMID:19030232; null, competitive growth PMID:21191185; null, classical genetics PMID:21902802; 1 more
- EMC2: null, large-scale survey, one of the top 30 long-lived strains lacking a single nuclear-encoded mitochondrial gene; mean RLS o PMID:37086368
- EMP24: null, classical genetics PMID:26456335
- EMP70: null, systematic mutation set, long-lived mutants, one standard deviation above the mean, were identified using an HTP sequencing-b PMID:33790287
- ENO1: null, classical genetics PMID:26456335
- ENT2: null, systematic mutation set, long-lived mutants, one standard deviation above the mean, were identified using an HTP sequencing-b PMID:33790287
- ENT3: null, systematic mutation set, long-lived mutants, one standard deviation above the mean, were identified using an HTP sequencing-b PMID:33790287
- ENT5: null, systematic mutation set, long-lived mutants, one standard deviation above the mean, were identified using an HTP sequencing-b PMID:33790287
- EOS1: null, classical genetics PMID:26456335; null, large-scale survey, increase in average replicative lifespan (RLS); assayed by single-cell measurement of RLS using a hi PMID:38012152
- EPS1: null, systematic mutation set, long-lived mutants, one standard deviation above the mean, were identified using an HTP sequencing-b PMID:33790287
- ERC1: null, systematic mutation set, long-lived mutants, one standard deviation above the mean, were identified using an HTP sequencing-b PMID:33790287
- ERO1: reduction of function, classical genetics PMID:24391512
- ERT1: null, systematic mutation set, long-lived mutants, one standard deviation above the mean, were identified using an HTP sequencing-b PMID:33790287
- ERV14: null, systematic mutation set, long-lived mutants, one standard deviation above the mean, were identified using an HTP sequencing-b PMID:33790287
- ERV25 (Erv25p): null, classical genetics PMID:26456335
- ERV41: null, classical genetics PMID:26456335; null, large-scale survey, increase in average replicative lifespan (RLS); assayed by single-cell measurement of RLS using a hi PMID:38012152
- EUG1: null, classical genetics PMID:24391512; null, classical genetics PMID:26456335; null, large-scale survey, increase in average replicative lifespan (RLS); assayed by single-cell measurement of RLS using a hi PMID:38012152
- FCY2: null, classical genetics PMID:26456335
- FET3: null, classical genetics PMID:26456335
- FIT2: null, classical genetics PMID:26456335; null, large-scale survey, increase in average replicative lifespan (RLS); assayed by single-cell measurement of RLS using a hi PMID:38012152
- FLC2: null, systematic mutation set, long-lived mutants, one standard deviation above the mean, were identified using an HTP sequencing-b PMID:33790287
- FLO1: null, systematic mutation set, long-lived mutants, one standard deviation above the mean, were identified using an HTP sequencing-b PMID:33790287
- FLO11 (Flo11p): null, classical genetics, significant delay in replication aging with the average number of doublings and the maximum replicat PMID:39907841
- FMP16: null, systematic mutation set, long-lived mutants, one standard deviation above the mean, were identified using an HTP sequencing-b PMID:33790287
- FMP30: null, large-scale survey, one of the top 30 long-lived strains lacking a single nuclear-encoded mitochondrial gene; mean RLS o PMID:37086368
- FMP40: null, classical genetics, long-lived mutant assayed using a microfluidic chip-based lifespan measurement with automatic imagin PMID:33790287; null, systematic mutation set, long-lived mutants, one standard deviation above the mean, were identified using an HTP sequencing-b PMID:33790287; null, large-scale survey, one of the top 30 long-lived strains lacking a single nuclear-encoded mitochondrial gene; mean RLS o PMID:37086368
- FMP42 (Fmp42p): null, classical genetics PMID:26456335; null, large-scale survey, increase in average replicative lifespan (RLS); assayed by single-cell measurement of RLS using a hi PMID:38012152
- FMP52: null, systematic mutation set, long-lived mutants, one standard deviation above the mean, were identified using an HTP sequencing-b PMID:33790287
- FMS1: null, systematic mutation set, long-lived mutants, one standard deviation above the mean, were identified using an HTP sequencing-b PMID:33790287
- FOB1: null, classical genetics, 70% increase in average replicative lifespan; mutant displays decreased ERC (extrachromosomal rDNA c PMID:10230397; unspecified, classical genetics, 70% increase in average replicative lifespan; mutant displays decreased ERC (extrachromosomal rDNA c PMID:10230397; null, classical genetics, decreased recombination at rDNA locus PMID:12024027; 14 more
- FRE6 (putative ferric-chelate reductase): null, classical genetics, replicative lifespan is decreased during dietary restriction (0.5% glucose) PMID:22912585
- FRE8: null, systematic mutation set, long-lived mutants, one standard deviation above the mean, were identified using an HTP sequencing-b PMID:33790287
- FUN30 (DNA-dependent ATPase FUN30): null, systematic mutation set, long-lived mutants, one standard deviation above the mean, were identified using an HTP sequencing-b PMID:33790287
- FZF1: null, classical genetics PMID:20550517
- FZO1: null, classical genetics, caloric restriction by glucose reduction (0.05%), dietary restriction-induced lifespan extension is increased relative to wt PMID:23837470; null, classical genetics, mutant mother cell has increased replicative lifespan compared to its 7th generation daughter and to PMID:30298458
- GAD1: null, classical genetics PMID:21371425
- GAG1: null, systematic mutation set, long-lived mutants, one standard deviation above the mean, were identified using an HTP sequencing-b PMID:33790287
- GAS4: null, classical genetics PMID:26456335
- GCN2: null, classical genetics, caloric restriction by glucose reduction (0.05%), dietary restriction-induced lifespan extension is increased relative to wt PMID:23837470
- GCN4: null, large-scale survey PMID:19030232; overexpression, classical genetics PMID:30117416
- GCN5: null, heterozygous diploid, significantly extended replicative lifespan PMID:32157780
- GEM1: null, classical genetics PMID:26456335; null, large-scale survey, one of the top 30 long-lived strains lacking a single nuclear-encoded mitochondrial gene; mean RLS o PMID:37086368
- GIR2: null, systematic mutation set, long-lived mutants, one standard deviation above the mean, were identified using an HTP sequencing-b PMID:33790287
- GPA2: null, classical genetics PMID:11000115; null, classical genetics PMID:15328540; null, competitive growth PMID:21191185; 2 more
- GPM2: null, classical genetics PMID:26456335; null, large-scale survey, increase in average replicative lifespan (RLS); assayed by single-cell measurement of RLS using a hi PMID:38012152
- GPR1: null, classical genetics PMID:11000115; null, classical genetics PMID:15328540; null, competitive growth PMID:21191185; 4 more
- GPX1: null, classical genetics, caloric restriction by glucose reduction (0.05%), dietary restriction-induced lifespan extension is increased relative to wt PMID:23837470
- GSH2: null, classical genetics, long-lived mutant assayed using a microfluidic chip-based lifespan measurement with automatic imagin PMID:33790287; null, systematic mutation set, long-lived mutants, one standard deviation above the mean, were identified using an HTP sequencing-b PMID:33790287
- GSY1: null, classical genetics PMID:26456335; null, large-scale survey, increase in average replicative lifespan (RLS); assayed by single-cell measurement of RLS using a hi PMID:38012152
- GTA1: null, systematic mutation set, long-lived mutants, one standard deviation above the mean, were identified using an HTP sequencing-b PMID:33790287
- GTO3: null, classical genetics PMID:26456335
- GTR1: null, classical genetics PMID:26456335; null, classical genetics, increase in RLS relative to wt; corylin, a flavinoid from Psoralea corylifolia was unable to further PMID:35264584; repressible, classical genetics, increase in RLS relative to wt; corylin, a flavinoid from Psoralea corylifolia was unable to further PMID:35264584
- GTT2: null, systematic mutation set, long-lived mutants, one standard deviation above the mean, were identified using an HTP sequencing-b PMID:33790287
- GUK1: reduction of function, classical genetics, significant extension with an increase in average lifespan from 23.4 days to 28.3 days PMID:32232569
- GUT2: overexpression, classical genetics, glucose carbon source (2%), replicative lifespan is 25% increased PMID:18381895
- GYP5: null, systematic mutation set, long-lived mutants, one standard deviation above the mean, were identified using an HTP sequencing-b PMID:33790287
- HAP4: null, classical genetics, caloric restriction by glucose reduction (0.05%), dietary restriction-induced lifespan extension is increased relative to wt PMID:23837470
- HAT2: null, classical genetics PMID:16023114
- HBS1 (ribosome dissociation factor GTPase HBS1): null, classical genetics PMID:26456335; null, systematic mutation set, long-lived mutants, one standard deviation above the mean, were identified using an HTP sequencing-b PMID:33790287; null, large-scale survey, increase in average replicative lifespan (RLS); assayed by single-cell measurement of RLS using a hi PMID:38012152

Phenotype: replicative lifespan: increased
The number of divisions that a cell undergoes before dying.
Child terms with annotated genes: replicative lifespan: increased (lactate) (1); replicative lifespan: increased (Rotundic acid) (1); replicative lifespan: increased (nicotinamide) (1); replicative lifespan: increased (sodium dodecyl sulfate) (2)
